PMC3564263-msb201265-s14.xls-Oct4 Down-BUB1B BUB1B
Homo sapiens, Enrichr library Rummagene kinases

Study: PMC3564263
Set type: gene sets mined from supplementary tables of open-access papers
Resource: https://rummagene.com/

Genes (211):
ADCK1, PREPL, FOXN2, TNPO2, IQGAP1, SEPHS1, RPS6KB1, USP1, TFRC, GOT2, EDC4, NUFIP2, EIF4G1, NOLC1, USP48, LACTB2, GATAD2A, PPM1A, CERS6, FGFR2, TLE4, IQGAP3, PIP4P1, PRRC2A, SETSIP,
DHDDS, PLAA, CFL1, YWHAG, EIF4A1, TSPAN14, RBM14-RBM4, CDX2, PIM1, GMEB1, SMAP1, SET, MAP2K7, TP53, MRPL30, NCOA3, ARVCF, NEDD4L, TPD52, RAB29, CDC14B, ZFP91, TLE3, EEF1B2, PIGB,
PUM1, MYH9, HDGF, ACTB, SMARCAD1, TLNRD1, CSDE1, BCAP29, CNOT9, TMEM106B, ZBTB40, TRIM24, XPOT, UBE2D3, CLDN4, CAPZA2, MED17, TRMT10A, MREG, JTB, POU5F1, KLF2, MAP4K4, MTHFS, ETF1,
CCND3, LNPEP, CBX3, CAPZB, H1-4, UBE2H, BFAR, DGAT2, TEX264, PKNOX1, RFX1, PARD3, AEBP2, MTSS1, NDUFS4, PPT2, DDX49, GIPC1, FARSA, JARID2, SPCS3, CDC14C, CDK12, RAD23A, BUB3,
MTF2, YWHAZ, DNAJC2, TRIB1, PPP1CC, FKBP9, MYL6, LDLR, HNRNPA2B1, ZFPL1, COPS7A, THRA, KLF9, SEMA4B, PCBP1, ACTR2, EIF4B, CREB3, SLC7A6, ULK1, BIRC6, TRIM8, ACP3, GJA1, CDS1,
ZDHHC6, BCAS3, HDLBP, POU5F1B, AAK1, GATA6, TTC14, RARG, CLASP1, TEAD1, ZNF106, OGA, VDAC1, FGFR1, ACBD4, NUP58, POLR1H, UFM1, URM1, HADHB, THEM4, TBX20, DEDD, TCF3, TNRC6A,
MAP3K7, ACTN1, DYNC1LI2, TRIP12, G3BP1, LIG3, ELOA, PYCR2, FANCL, SETD5, H1-2, MRPL44, KPNB1, SPSB4, KLF5, HOMER3, ALG8, SMARCD1, ACSL3, BRWD1, FKBP8, DUSP6, HMGB1, BTRC, ARID1A,
VRK1, MTERF1, ASH2L, RCC2, ARF1, PAK4, DPM1, RBM14, TMEM38B, RNF216, GAB1, VPS11, RPS24, GABARAPL2, SNURF, ALS2, CYB5R1, RBPMS, ATG4D, ENAH, OTUD4, GTSE1, SMG7, CNOT2, SPRED1,
IGF2BP1, NFATC2IP, CCNC, SS18, EIF4E2, HIRA, USP7, STAG1, HMGA2, SLC12A2, LATS2
